# spermatogenic failure 76

Organism: Xenopus tropicalis
Source: Alliance of Genome Resources disease annotations
Evidence codes: IEA electronic annotation

A spermatogenic failure characterized by oligoasthenoteratozoospermia that has material basis in homozygous mutation in the CCDC34 gene on chromosome 11p14.1.

Associated genes (1):
- ccdc34 (coiled-coil domain containing 34): implicated via orthology, IEA based on CCDC34 (Hsa)

Identifier: DOID:0070575
Synonyms: SPGF76
Parent terms: is a autosomal recessive disease; is a spermatogenic failure
